# autosomal dominant brain small vessel disease 2A

Organism: Drosophila melanogaster
Source: Alliance of Genome Resources disease annotations
Evidence codes: IEA electronic annotation

A brain small vessel disease characterized by variable neurologic impairment resulting from disturbed vascular supply that leads to cerebral degeneration that has material basis in heterozygous mutation in COL4A2 on chromosome 13q34.

Associated genes (1):
- Col4a1 (Collagen type IV alpha 1): implicated via orthology, IEA based on COL4A2 (Hsa)

Identifier: DOID:0112314
Synonyms: BSVD2; Gould syndrome 2; POREN2; porencephaly 2
Parent terms: is a autosomal dominant disease; is a porencephaly; is a brain small vessel disease
